Organism: Rattus norvegicus
Source: miEAA, GO Annotations indirect mature

microRNAs (1):
rno-miR-214-3p

microRNA set: positive regulation of hepatic stellate cell activation (GO:2000491)
